Organism: Homo sapiens
Source: ChEA3, ReMap ChIP-seq library
Content: genes near the strongest ChIP-seq peaks of the factor, merged over experiments

Putative targets (1452):
PRR7, PRR7-AS1, CRACR2B, PNPLA2, CD151, SNORA52, PIDD1, RPLP2, MALAT1, CFL1, MIR23A, MIR27A, MIR24-2, NEAT1, SLC25A22, MUS81, PANO1, POLR2L, TSPAN4, EFEMP2, TBC1D17, PNKP, AKT1S1, MIDN, CIRBP,
ACTG1, FSCN2, PTOV1-AS2, GPX4, CTSW, MIR4750, MIR612, POLR2E, TNFRSF6B, ENO3, DBN1, PFN1, MIR4749, CEND1, MIR6787, FIBP, ATP5F1D, CIRBP-AS1, NANOS3, RECQL4, LRRC14, PTOV1-AS1, CCDC85B, SLC33A2, PTOV1,
FKBP2, ZGPAT, PPP1R14B, ARFRP1, SLC25A11, RNF167, CBARP, PHPT1, NME3, MAMDC4, MRPS34, EME2, GPT, PLCB3, AJM1, CCDC9, ERF, LRRC24, CSNK1D, FAM174C, SLC16A3, VEGFB, ZFP36L1, ANTKMT, MIR4530,
PAGR1, PLEKHG2, PRRT2, H2AC8, ZFP36, METRN, H2BC8, H3C6, C8orf82, CIC, SCYL1, IL40, KLF6, GPR132, DNAJC4, MICOS13, DUS1L, HSD11B1L, MVP, MAZ, H1-3, TAS1R3, HAGHL, CCDC78, MIR6808,
GSK3A, MIR6782, EDF1, TYMP, MYL6, SERPINE1, NUBP2, CIMAP1B, DVL1, BBC3, TMC6, FBXL16, H4C5, UBTF, TRPT1, SCO2, MIR21, NUDT22, GP1BA, NTN3, TMC8, MIR4321, PTPN6, GATD1, FOSL1,
ATXN7L3, MIR4292, AMH, VPS9D1-AS1, SLC25A6, RNU7-1, H4C6, TMSB4X, C12orf57, DVL2, PHF23, CPTP, H2BC7, INTS11, DNASE1L2, H2AC7, MIR6768, LINC00106, FLOT1, IER3-AS1, TMEM88, RFNG, MXRA8, SPAG7, INAFM1,
ARHGAP45, GPR137, ZNF276, IER3, KDM6B, FLNA, E4F1, TBC1D24, H3C4, VPS9D1, SPATA2L, GPS1, MIR4647, RNU6-450P, RN7SL619P, ASMTL-AS1, EMD, CYB5D1, TUBB, GABARAP, MIR4492, MYL6B, SYNGR2, MIR935, SLC35B2,
FAAP100, OAZ1, MIR5684, JSRP1, JUNB, PGP, CACNG6, TEDC2, CCDC106, WDR24, MIR6864, RN7SL353P, MIR6807, MIR3190, CHMP2A, RPL36, HSP90AB1, MDC1, MIR6865, H4C7, MIR324, IRF4, BRICD5, MIR181C, H4C2,
ZNF581, ZNF580, H3C2, MIR181D, PLEKHJ1, JMJD8, TLCD1, ALYREF, AP1S1, ANAPC11, H2AC4, H3C7, TRIM28, MKNK2, NPB, CCR7, NEK8, UBE2M, SF3A2, DLG4, GAPDH, FBXL18, MZF1-AS1, GADD45B, RN7SL525P,
AURKAIP1, MIR6789, RPL10, NOXO1, GFER, H2BC9, FTL, MIR200CHG, ARHGDIA, HIC1, MIR200C, MIR6727, UPK2, MIR1227, AP4M1, MCM7, H4C1, GPS2, MIR141, BCL9L, SNORD4B, TBL3, LINC01775, TRAF2, MEIS2,
SNORD42A, MED29, DUSP4, MIR106B, MIR93, MIR25, PAF1, LINC02298, ACADVL, STUB1, ACTB, DUSP5, MIR155, ZNF784, RHOF, H3C1, H4C4, SNORD4A, IRF2BP2, ACAP3, LINC01089, FAM89B, LMNB2, PCYT2, FASN,
ZNRD2, ZNRD2-DT, SNX32, TRAF4, SETD1B, ZBTB45, MIR212, MIR4653, P2RY11, TRAPPC5, CD79A, RNF151, ACTN4, MIR132, SNORD105B, PUSL1, EHBP1L1, COPS6, PDLIM7, IER2, APRT, CDT1, STX10, HEXIM1, SNORD105,
SNORA78, ATF4, U2AF2, SNHG9, NFKBIE, PPAN, SNORD42B, RPS2, PPAN-P2RY11, MIR5188, H2BC3, UBC, MIR6821, PIM3, SYNGR3, CIAO3, LINC02288, BHLHE40-AS1, KRT7-AS, PER1, BCL3, RHBDL1, H3C3, MCEMP1, RPL23A,
TUBB4B, BHLHE40, SMAD3, SNORA70, PRMT1, LENEP, NEURL4, MIR6797, ARHGEF1, IRF2BPL, SNORA64, H1-1, MIR6848, LIME1, KRT86, PRDX2, ANGPTL6, SCARNA12, ELP5, DCXR, ZBTB7B, ATXN1, NFKB2, EFNA2, RPS19BP1,
EIF5A, KLHDC7B, MIR5088, NOL3, RAB34, SNORA10, SNORD96A, MIR425, NDUFAF3, MIR191, MIR4479, SPSB3, MIR6883, SOX12, KRT7, SNORD95, BAD, DALRD3, RPL13A, SNORD32A, RPS16, SNORD33, SNORD34, TPM1-AS, SNORD35A,
CCDC57, ADM5, RPL18, LTBP3, SPHK2, MIR3619, LINC01970, SUPT5H, CTDNEP1, TMUB2, TMEM91, ID3, MATCAP1, HSF4, IRF3, DDIT4-AS1, RHOT2, MLST8, ASB16-AS1, ZNF865, CIMIP2A, BCL2L12, MRPL12, RN7SL688P, SIRT7,
MIRLET7A3, CNPY4, BAX, MIR8085, TPM1, SLC38A2, TAF6, MAFK, MIR222, H1-5, CRTC2, MIR22HG, WDR81, RPS6KB2-AS1, IGFALS, P4HB, VAMP2, MIR221, MIR4763, H3C11, MIRLET7B, TGFB1, FLAD1, DDIT4, NDUFAF8,
PTPRCAP, ACAP1, RGL2, TEPSIN, SNORD65, CARD9, CPT1C, EIF3G, MIR6834, MIR6800, SLC34A3, MIR661, WDR46, SNORD49A, PFDN6, DBP, H4C13, MIR6737, SLC25A10, FASTK, VGF, ANXA2, IFFO1, SNORD49B, OVCA2,
DYNLT4, H2AC16, FSCN1, RTEL1-TNFRSF6B, BTBD19, SNHG29, MAFG, MILIP, MIR6873, MIR22, RACK1, MT-ND4, MT-ND4L, MT-TR, RPS6KB2, MT-ND3, VIM, TRADD, MT-TG, MT-TH, MT-TS2, MT-TL2, CARHSP1, MT-ND5, CCND1,
VIM-AS1, ZNF3, RETN, FBXL8, NDUFB10, SGCA, PHB2, MT-CO3, KIF22, CDKN1A, MIR155HG, SACK1E, MIR4738, EMG1, RPS11, MIR339, UNK, STPG3, DGAT1, CCNL2, MT-ATP6, WDR90, NCAPH2, HEXIM2, MAF1,
MT-ATP8, MT-TK, RNF224, WDR74, RNU2-2, FIZ1, LINC02166, TMEM151B, SNORD22, DMPK, ECI1, MT-CO2, MT-TD, MT-TS1, SIX5, RNF225, SNORD30, PANDAR, PLK3, TMUB1, LRRC23, KMT2B, MT-ND6, SLC2A4RG, H3-3B,
CORO1B, MT-TE, MT-CYB, JADE2, ATN1, SNORD28, CYC1, STPG3-AS1, MIR4754, LMF2, RTEL1, FCER2, PPP1R9B, SNORD27, MT-CO1, MT-TY, MT-TC, RPS5, FBXL15, SNORD26, MT-TN, MT-TA, SNORD25, SNORD83B, RNASEH2A,
STMN3, SNHG1, MT-TW, CYSRT1, PEAK3, MIR636, DUSP1, IGFLR1, SLC3A2, MIR6805, HLA-DMA, MFSD11, RPL35, SNORD35B, MBLAC1, HCG20, SRSF2, ARPC5L, TPI1, WDR6, RPL28, USF2, BRD2, MT-ND2, MT-TM,
MT-TQ, DNLZ, LAPTM5, MT-TI, NELFB, ZNF524, TMEM238, CCDC183-AS1, DM1-AS, FLT3LG, IMPDH2, MT-TT, EXOC3L1, SNORD83A, MT-TP, TLCD2, MIR4258, BTBD2, CREB3L4, TRNP1, B3GALT4, MT-ND1, MGAT4B, MT-TL1, EEF1D,
TAX1BP3, PPP1CA, DENND4B, WDR97, EMC6, PMAIP1, RPS19, RABL6, MIR222HG, PPP1R35, MAPK11, CKS1B, TIGD5, SQSTM1, MIR4638, SHC1, SHARPIN, PTMA, TRIM41, SLC39A1, GNB2, RPL3L, MIR7108, RNF208, CLEC16A,
TSEN34, MBOAT7, AGAP3, RNU6-927P, PSD, MZF1, ASMTL, PSENEN, ABCA7, MIR1244-1, ZNF837, MIR4420, LINC02560, RAC3, E2F4, TMC4, LAMA5, PGAM2, EMC9, H3C8, U2AF1L4, H2AC15, RNF31, MDC1-AS1, H2BC15,
MIR7703, PSME2, MT-RNR2, DEXI, PROCA1, MT-TV, TMEM190, SNORD43, CARNS1, LINC01629, ATF5, MINCR, RARA, TNFRSF1A, MIR6786, METTL23, WBP1, JMJD6, CRIM1, FRMD8, H4C12, ZNF584, MOGS, F12, EHD1,
TENT5B, SMAD7, IL4I1, ARPC1B, H2BC10, MT-RNR1, TIMM13, ZFP36L2, WDR38, RPL3, MT-TF, CLCF1, NUP62, IZUMO4, ATP6V0C, MIR150, NDUFS8, LINC01126, TBC1D10C, KCNK4, ZCWPW1, ITGA3, CTNS, MOB3A, MIR6835,
SNORD118, C11orf68, SHPK, MIR6838, MEPCE, SAE1, TRABD2A, LONP1, RN7SL473P, MIR6850, RPUSD1, DRAP1, GIGYF1, STX5, SOCS3, ARID3A, CHTF18, ZNF34, ZC3H4, RN7SL600P, SMARCC2, CATSPERD, RPL8, HMGA1, COL1A1,
ZNF696, MIR6757, RNU6-1238P, LIN37, TEKTIP1, SLC27A5, MIR7113, ANKRD33B, TK1, H4C11, GASAL1, SNORD37, PTBP1, PSME1, AFMID, FERMT3, TMSB10, PLCD3, MIR6726, CABP4, RN7SL391P, IL11, H1-2, ID1, TFEB,
PYCR3, GPR152, CASKIN1, MIR4691, TNFSF9, LINC00184, CDK5, ADAMTSL4-AS1, RN7SL657P, TAPBP, C5AR1, RPS9, GNG13, ICAM1, TMEM107, DOK3, NRSN2, RNA5SP383, RN7SL541P, EEF2, ACBD4, TECR, GYS1, SIPA1, INO80B-WBP1,
MAP3K14, H2AC20, INO80B, VPS52, BOLA1, RUVBL2, PLEKHG6, H2AC21, MSLNL, RPS18, TRIM8, H2BC21, TNFRSF13C, POLM, AMDHD2, MIR192, RN7SL395P, H2AC14, H2BC14, TAFAZZIN, MIR194-2, SNAPC2, NAPRT, IRF9, KCNK7,
CATSPERZ, MIR4690, SLC4A2, ZNF513, MCL1, PIEZO1, MRPL53, CDC42BPG, CNIH2, RNU5E-6P, NOC2L, APOLD1, ZNF48, NRSN2-AS1, MIR3193, DDAH1, H3C10, SPACA4, CCN1, UBE2S, CDCA4, GALK1, MIR378I, MCRIP2, CCDC97,
MYO1G, MRPL20, CTXN1, DAPK3, DNASE1L1, BORCS6, ESRRA, METTL26, LINC01836, LENG8-AS1, LENG8, KCTD11, NUMBL, LENG9, HSPA1B, MAT2A, SNORD88B, CDKN1B, RNU6-993P, B3GNT9, B9D2, SETD1A, SNORD88A, KLHL17, H2BC6,
LINC01348, MIR6088, NEK7, TMEM134, CEMP1, EEF1G, MIR3178, SNORA9, SMIM29, CXXC5-AS1, MYOZ3, SLC25A45, RAB1B, RNU6-384P, LINC01004, SNHG15, LINC00324, TMEM184A, DMWD, TRPV2, ABTB2, SNAPC4, ARID1A, WFIKKN1, MROH6,
HSD3B7, KISS1R, PAQR4, CUEDC1, H2AC13, MIR4751, LAMA5-AS1, TGFBR3L, SCRT1, RRM2, MAP3K11, CEP131, TCIRG1, SNX17, PCNX3, EIF2B4, H2BC13, ICAM4, SNORD88C, AHDC1, MIR194-2HG, HSF1, SNHG32, KMT2E, RN7SKP239,
FITM1, ZNF517, SNORD36C, PKMYT1, AURKB, BOP1, KMT2E-AS1, ID2, MIR1229, SNORD36A, MIR6732, MIR6747, HAMP, GIPC1, GAMT, MIR3188, SNORD36B, SNORD48, CBX4, ID2-AS1, PLXNB2, H3C12, H2AX, H2AC17, FSTL3,
CXXC5, ITPKC, JUND, MAPK12, SNORD24, RNU6-195P, CYBC1, MSLN, PRR25, TRIP10, CYP24A1, GPR108, SURF2, H2BC17, HSPA1A, DPH1, LENG1, SURF1, C19orf48P, ELMO3, MRPS18B, MIR6775, SNORA57, CSKMT, LINC00973,
HSPA1L, LGALS1, C11orf98, RPL7A, CDK6, REC8, CFAP410, MIR6791, MED22, IGFBP4, COQ8B, GPAA1, ADRA1B, RN7SL385P, MIR4505, ARL16, HM13-AS1, CAV1, TGFBI, PPP1R10, SAMD11, CDK10, ZBTB22, H2BC5, ZNF526,
HRAS, FOSB, ATG16L2, LRRC56, MIR4489, DLGAP1-AS2, PYCR1, SPSB2, R3HDM4, NARF, DEDD2, HES7, DAZAP1, ENO2, GNGT2, HGS, RAB40C, LINGO3, MYL11, NOP14-AS1, SLC75A1, IER5, SNORD52, MIR642A, ABI3,
MIR639, ICAM5, FOXO3, BUD31, POLD4, UBALD2, UQCC3, DNAJB1, MNT, IL21R, CENPX, NDUFS7, AHNAK, PDAP1, ACP4, CA11, COTL1, HMBS, TNS2, MIR4745, PYGO2, TBC1D10B, NOP2, MIR4470, LINC02205,
KLF16, SCARNA10, ASPH, VEZF1, SEPTIN1, THBS3, H1-4, MTX1, GREP1, MIR4539, IGHM, MIR6075, LRRC45, ENO1-AS1, CD74, BEST4, MIR4538, YIF1A, LBHD1, LINC00963, MIR3177, BEST2, ENO1, ORAI3, TPM4,
KREMEN2, CNN2, ZC3H12A, ALDOA, TRIM52, ZSWIM6, FCGRT, SNORA73B, LITATS1, TRIM52-AS1, RNU6-118P, RDH5, SLC2A1-DT, MIR4537, NRM, LMNTD2, SLC2A1, LINC01619, PHOSPHO1, CBX3, RASSF7, LINC02454, CLIC1, PPP1R16A, GARIN5B,
MSH5, GIPR, PLEKHN1, CCDC183, MSH5-SAPCD1, DDX41, MIR210HG, MIR210, RN7SL356P, MYH9, HNRNPA1, CBX5, CD44, CD63, TMEM95, MIR4257, MIR619, CTDSP1, NDOR1, C2CD2L, CLDN7, SALRNA1, HNRNPA2B1, TMEM203, RPS21,
MIR6847, MIR424, MIR503HG, MIR503, AIP, SIX1, USP5, PDPK1, SNORA73A, ETFB, CDCA3, ZBTB32, YBX2, CLDND2, CHMP4A, LINC01977, BTG1, TUT1, CACNG8, GFUS, LINC00629, INTS5, PDXP, TMEM277P, LIMD2,
MIR662, SCAF1, USP3, VTRNA2-1, SNORA31, MDP1, LINC01847, SHFL, SP3, ATAT1, GTPBP6, DDX39A, TRDMT1, LINC00592, RN7SKP150, TRMT112, RFTN1, LINC01855, PRDX5, JTB, SEPTIN9, C3, LINC02874, LINC01303, MIR6881,
JARID2-AS1, CSTB, NOL12, TILAM, ITGA7, LINC00685, BLOC1S1, RNA5SP443, MIR328, ZNF775, PHF19, CCM2, PPP4C, DDAH2, TMEM151A, SAMD14, IRF7, TPRN, DDA1, ALDH3B1, SHISA8, NKG7, PCBP1-AS1, SNHG3, MYC,
RCC1, TTC31, RN7SL236P, PLD1, RRP1, RN7SL693P, EXOSC4, TPT1-AS1, SPRYD3, TPT1, PHRF1, ARID5B, IRF1, MYADML2, PPP1R18, CCDC142, ABHD8, HSPB1, H4C8, LINC01843, LINC01354, NEK6, MLLT10, APOM, RNU6-304P,
MIR26B, DLGAP1-AS1, CXCR5, NOP53, MIR6750, SNORA65, ZNF579, RNU6-1337P, ARHGAP17, SAP25, BAG6, KLC2, GANAB, LTC4S, WDR83OS, JARID2, ADAMTSL4, ODAD1, SMG9, RPL12, RRAS, LRSAM1, IPO4, ZSWIM4, ASIC3,
TSSK4, FNBP1, OST4, MIR589, FGR, MATN1, GLI4, IGHJ6, HSPB6, EMP3, HMG20B, EPN1, PROSER3, ARRDC1-AS1, PIP5KL1, MIR4736, EHMT1, FOXH1, PHLDA1, MIR542, ERCC1, MIR6816, RANBP1, TRMT2A, MRPL4,
JUN, LAMTOR4, TM9SF1, CASC11, MIR6837, SIN3A, TNFRSF14-AS1, CUEDC2, SERTAD1, DHPS, SKIDA1, MIR6752, JUN-DT, TNS3, TM7SF2, TGM2, LSR, NAB2, LSM2, NEMP1, QPCTL, TNFRSF14, RNU7-26P, MEF2D, SNRPD2,
EGR3, PKM, IGHJ5, RNU6-2, ATP6V1G2, CENPM, MIR6753, MDS2, TLCD3B, PPP1R37, MIR6832, NFKBIL1, ZFX-AS1, MTA2, ZNHIT2, UBXN1, DRC10, ATP6V1G2-DDX39B, TPCN1, NXF1, CHD3, TNIP1, TMEM259, ELK1, BBOX1-AS1,
ZNF787, ZNF446, MSL1, EEF1A1, MIR450A2, MIEF1, IGHJ4, MED25, ZFX, TTYH2, MIR6731, GEMIN7-AS1, RAB44, SLC1A5, ANKRD33B-AS1, MIR450A1, MARCHF9, SERTAD3, MIR92B, CDK4, MYOF, GTF3C2, MXRA7, MIR142, NAA38,
MIR450B, TAF10, IQCN, RNH1, PRR19, MKLN1, SH2D3C, KLF10, LINC-PINT, IGHJ3, AGBL5-IT1, HDAC10, YPEL4, ATP2A2, TPGS1, RPL38, LINC01816, ABHD17A, AMN1, PIH1D1, ARRDC1, MIR3960, FADS1, RNU6-97P, CDK9,
ALOXE3, WDR83, DPM2, RTN4RL1, TRIO, MAN2B1, DPAGT1, MFSD12, CLP1, E2F2, NR1D1, AGPAT1, RNF5, C6orf47-AS1, SELENOO, BACC1, ALDH16A1, CDC42EP4, IL1R1, PHLDA3, FAM9C, ST6GALNAC4, FUZ, TSPOAP1, MSC,
MIR4462, LMO4, MIR6833, ITGB1-DT, TNF, RNF126, LTA, IGHJ2, INTS1, MIR4658, PCBP1, MIR6728, PTGER1, MRPL51, PRRC2A, REPIN1, MIR195, CREB3L1, NRP1, RAP2B, MARCKS, PSMG3-AS1, IGHJ1, MARK4, MIR497,
AGER, GEMIN7, SNORA38, CDC42EP5, C19orf33, NAT14, IGHD7-27, HEXD-IT1, NCAPD2, DDX39B, TOR4A, ZNF598, ATP5ME, RNA5SP473, HNRNPL, RNA5SP440, VEGFC, DDX39B-AS1, SLC49A3, UBE2H, ILK, NPW, RRP8, NFKBIA, FGF5,
PIAS4, TNS4, MIR4758, FAM131A, MIR497HG, LNPEP, H2AC6, PNPLA6, C6orf47, TRAPPC14, H2BC4, SYCE2, PLP2, MUC1, RNASEK-C17orf49, SOX18, LINC02489, NOC4L, MIR5695, DDX51, TCEA2, MIR152, ADGRE5, EMILIN1, ZNF497,
RNASEK, DAXX

Transcription factor: PBX3 (PBX homeobox 3)
